Pathway: Removal of the Flap Intermediate
Species: Rattus norvegicus
Database: Reactome, Enrichment Map gene sets
Identifier: 10183715
Note: members projected from human orthologs

Genes (14):
- Dna2 (DNA replication helicase/nuclease 2)
- Fen1 (flap structure-specific endonuclease 1)
- Pcna (proliferating cell nuclear antigen)
- Pola1 (DNA polymerase alpha 1, catalytic subunit)
- Pola2 (DNA polymerase alpha 2, accessory subunit)
- Pold1 (DNA polymerase delta 1, catalytic subunit)
- Pold2 (DNA polymerase delta 2, accessory subunit)
- Pold3 (DNA polymerase delta 3, accessory subunit)
- Pold4 (DNA polymerase delta 4, accessory subunit)
- Prim1 (DNA primase subunit 1)
- Prim2 (DNA primase subunit 2)
- Rpa1 (replication protein A1)
- Rpa2 (replication protein A2)
- Rpa3 (replication protein A3)
